ketone catabolic process
Mus musculus, Gene Ontology annotations

The chemical reactions and pathways resulting in the breakdown of ketones, a class of organic compounds that contain the carbonyl group, CO, and in which the carbonyl group is bonded only to carbon atoms. The general formula for a ketone is RCOR, where R and R are alkyl or aryl groups.

Identifier: GO:0042182
Synonyms: ketone breakdown; ketone catabolism; ketone degradation
Parent terms: is a ketone metabolic process; is a small molecule catabolic process
Child terms with annotated genes: progesterone catabolic process (1); menaquinone catabolic process (1); vitamin K catabolic process (4); methylglyoxal catabolic process (6); brexanolone catabolic process (1); quinone catabolic process (1)
Aspect: biological process
Evidence codes: IMP mutant phenotype

Genes annotated directly (2):
- Bdh1 (3-hydroxybutyrate dehydrogenase, type 1): involved in, IMP PMID:38325337
- Oxct1 (3-oxoacid CoA transferase 1): acts upstream of or within, IMP PMID:21209089

Further genes annotated to more specific terms (13):
Cbr1, Haghl, Nqo2, Gatd1, Akr1c18, Cbr3, Hsd17b6, Cyp4f15, Park7, Cbr1b, Glo1, Hagh, Pnkd
